# Walker-Warburg syndrome

Organism: Xenopus laevis
Source: Alliance of Genome Resources disease annotations
Evidence codes: IEA electronic annotation

A congenital muscular dystrophy that is characterized by hypotonia, seizures, severe intellectual and developmental disability, eye abnormalities and early death and has material basis in mutations in multiple genes including POMT1, POMT2, ISPD, FKTN, FKRP, and LARGE1.

Associated genes (6):
- fkrp.L (fukutin related protein L homeolog): implicated via orthology, IEA based on FKRP (Hsa)
- fktn.S (fukutin S homeolog): implicated via orthology, IEA based on FKTN (Hsa)
- pomgnt1.L (protein O-linked mannose N-acetylglucosaminyltransferase 1 (beta 1,2-) L homeolog): implicated via orthology, IEA based on POMGNT1 (Hsa)
- pomgnt1.S (protein O-linked mannose N-acetylglucosaminyltransferase 1 (beta 1,2-) S homeolog): implicated via orthology, IEA based on POMGNT1 (Hsa)
- pomt1.S (protein-O-mannosyltransferase 1 S homeolog): implicated via orthology, IEA based on POMT1 (Hsa)
- pomt2.L (protein-O-mannosyltransferase 2 L homeolog): implicated via orthology, IEA based on POMT2 (Hsa)

Further genes annotated to more specific terms (12):
- b3galnt2.L (beta-1,3-N-acetylgalactosaminyltransferase 2 L homeolog)
- b4gat1.L (beta-1,4-glucuronyltransferase 1 L homeolog)
- crppa.L (CDP-L-ribitol pyrophosphorylase A L homeolog)
- dag1.L (dystroglycan 1 L homeolog)
- dag1.S (dystroglycan 1 S homeolog)
- gmppb.L (GDP-mannose pyrophosphorylase B L homeolog)
- gmppb.S (GDP-mannose pyrophosphorylase B S homeolog)
- large1.L (LARGE xylosyl- and glucuronyltransferase 1 L homeolog)
- large1.S (LARGE xylosyl- and glucuronyltransferase 1 S homeolog)
- pomgnt2.L (protein O-linked mannose N-acetylglucosaminyltransferase 2 (beta 1,4-) L homeolog)
- pomk.L (protein-O-mannose kinase L homeolog)
- rxylt1.S (ribitol xylosyltransferase 1 S homeolog)

Identifier: DOID:0050560
Synonyms: alpha dystroglycanopathies; Chemke syndrome; MEB (Muscle-Eye-Brain) Syndrome; Muscle Eye Brain Disease; Muscle-Eye-Brain Diseases; Muscular Dystrophy, Limb-Girdle, Autosomal Recessive, With Mental Retardation
Parent terms: is a congenital muscular dystrophy; is a autosomal recessive disease; is a syndrome; is a Hereditary Eye Diseases; is a Cobblestone Lissencephaly
Child terms with annotated genes: congenital muscular dystrophy-dystroglycanopathy type A (18)
